# Prehypertension

Organism: Homo sapiens
Source: Enrichr library DisGeNET
Set type: genes associated with a disease
Resource: https://www.disgenet.org

Genes (10):
- ACE (angiotensin I converting enzyme)
- ADRB2 (adrenoceptor beta 2)
- AGT (angiotensinogen)
- AGTR1 (angiotensin II receptor type 1)
- CRP (C-reactive protein)
- GP9 (glycoprotein IX platelet)
- PECAM1 (platelet and endothelial cell adhesion molecule 1)
- POMC (proopiomelanocortin)
- REN (renin)
- SELE (selectin E)
